# follicular lymphoma

Organism: Danio rerio
Source: Alliance of Genome Resources disease annotations
Evidence codes: IEA electronic annotation

A B-cell lymphoma that is characterized as an indolent non-Hodgkin's lymphoma and has material basis in follicle center B-cells (centrocytes and centroblasts).

Associated genes (14):
- atp6v1b2a (ATPase H+ transporting V1 subunit B2a): implicated via orthology, IEA based on VMA2 (Sce)
- atp6v1b2b (ATPase H+ transporting V1 subunit B2b): implicated via orthology, IEA based on VMA2 (Sce)
- bcl2a (BCL2 apoptosis regulator a): implicated via orthology, IEA based on BCL2 (Hsa)
- bcl2b (BCL2 apoptosis regulator b): implicated via orthology, IEA based on BCL2 (Hsa)
- cd40 (CD40 molecule, TNF receptor superfamily member 5): implicated via orthology, IEA based on CD40 (Hsa)
- cd40lg (CD40 ligand): implicated via orthology, IEA based on CD40LG (Hsa)
- cd79b (CD79b molecule, immunoglobulin-associated beta): implicated via orthology, IEA based on CD79B (Hsa)
- irf4a (interferon regulatory factor 4a): marker via orthology, IEA based on IRF4 (Hsa)
- irf4b (interferon regulatory factor 4b): marker via orthology, IEA based on IRF4 (Hsa)
- irf4l (interferon regulatory factor 4 like): marker via orthology, IEA based on IRF4 (Hsa)
- kdsr (3-ketodihydrosphingosine reductase): implicated via orthology, IEA based on KDSR (Hsa)
- lxn (latexin): implicated via orthology, IEA based on Rarres1 (Mmu)
- rragca (Ras-related GTP binding Ca): implicated via orthology, IEA based on GTR2 (Sce)
- vma21 (vacuolar ATPase assembly factor VMA21): implicated via orthology, IEA based on VMA21 (Sce)

Identifier: DOID:0050873
Synonyms: BCL2 apoptosis regulator; Brill Symmers disease; Follicular Large Cell Lymphoma; follicular large-cell lymphomas; Follicular Lymphomas; Follicular Mixed Cell Lymphoma
Parent terms: is a B-cell lymphoma
